Organism: Caenorhabditis elegans
Source: WormEnrichr library GO Biological Process 2018
Set type: genes annotated to a Gene Ontology biological process

Genes (47):
lin-35, dpy-22, daf-7, lin-42, efl-2, sli-1, gei-4, met-1, lin-8, sft-4, mig-32, spat-3, lin-38, chd-3, hpl-1, egl-4, pry-1, daf-1, lin-15B, gcy-12, met-2, apr-1, tam-1, wts-1, daf-14,
xpf-1, lin-13, gon-14, sra-13, lin-9, lin-15A, mgrn-1, dpl-1, lin-29, hda-1, slx-1, swsn-1, gen-1, ark-1, daf-25, hpl-2, daf-8, efl-1, let-418, daf-11, trr-1, daf-4

Set: negative regulation of nematode larval development (GO:0061064)
